Organism: Schizosaccharomyces pombe
Source: PomBase single-locus phenotype annotations

Genes whose perturbation gives this phenotype (8):
- coq8 (protein kinase COQ8): coq8delta (deletion, cell growth assay) PMID:27005325
- git3 (G-protein-coupled receptor Git3): git3delta (deletion, cell growth assay) PMID:19266076
- grx3 (CIA machinery monothiol glutaredoxin Grx3): grx3+ (wild_type, Overexpression, cell growth assay) PMID:16258244
- gsa1 (glutathione synthetase large and small subunit Gsa1): gsa1+ (wild_type, Overexpression, cell growth assay) PMID:12787490
- mxr2 (peptide-methionine (R)-S-oxide reductase Mxr2): mxr2+ (wild_type, Overexpression, cell growth assay) PMID:23456650
- pgr1 (glutathione reductase Pgr1;glutathione-disulfide reductase Pgr1): pgr1+ (wild_type, Overexpression, cell growth assay) PMID:9287302
- sdu1 (PPPDE peptidase family protein): mug67+ (wild_type, Overexpression, cell growth assay) PMID:24313451
- trx2 (thioredoxin Trx2): trx2delta (deletion, cell growth assay) PMID:27005325

Phenotype: resistance to menadione
An increased chemical resistance phenotype observed in the vegetative growth phase of the life cycle in which cells grow in the presence of a higher concentration of menadione than normal.
Identifier: FYPO:0001109
Synonyms: resistance to menadione during vegetative growth; resistant to menadione
Parent terms: is a increased resistance to chemical during vegetative growth
